Gene list: small basisphenoid bone
Species: Mus musculus (genes given as human orthologs)
Database: Harmonizome dataset MPO Gene-Phenotype Associations
Description: reduced size of part of the base of the cranium between the basioccipital and the presphenoid, which usually ossifies separately in the embryo or in the young, and becomes a part of the sphenoid in the adult; in many animals it persists as a separate bone between the basioccipital bone and the presphenoidal bone (Mammalian Phenotype Ontology, MP_0004462)
Link: http://www.informatics.jax.org/searches/Phat.cgi?id=MP:0004462
Set type: phenotype
Association: gene-phenotype associations from phenotyping studies of knockout mice
Measurement: association by various assays depending on phenotype

Genes (14):
- FOXC2 (forkhead box C2)
- MN1 (MN1 proto-oncogene, transcriptional regulator)
- MIR140 (microRNA 140)
- NKX3-2 (NK3 homeobox 2)
- FOXC1 (forkhead box C1)
- PTCH1 (patched 1)
- SKI (SKI proto-oncogene)
- TMEM107 (transmembrane protein 107)
- RUNX2 (RUNX family transcription factor 2)
- GLI3 (GLI family zinc finger 3)
- FGFRL1 (fibroblast growth factor receptor like 1)
- BMP7 (bone morphogenetic protein 7)
- CDON (cell adhesion associated, oncogene regulated)
- LTBP1 (latent transforming growth factor beta binding protein 1)
